Organism: Homo sapiens
Source: miEAA, miRTarBase mature

microRNAs (18):
- hsa-miR-378a-5p
- hsa-miR-190a-3p
- hsa-miR-5011-5p
- hsa-miR-147a
- hsa-miR-210-3p
- hsa-miR-4643
- hsa-miR-574-5p
- hsa-miR-223-5p
- hsa-miR-6818-5p
- hsa-miR-466
- hsa-miR-6867-5p
- hsa-miR-4455
- hsa-miR-5010-3p
- hsa-miR-1277-5p
- hsa-miR-8068
- hsa-miR-4789-3p
- hsa-miR-1200
- hsa-miR-4789-5p

microRNA set: VAMP4
